GO term: semaphorin receptor activity
Species: Xenopus laevis
Database: Gene Ontology annotations
Description: Combining with a semaphorin, and transmitting the signal from one side of the membrane to the other to initiate a change in cell activity.
Identifier: GO:0017154
Parent terms: is a transmembrane signaling receptor activity
Aspect: molecular function
Evidence codes: IEA electronic annotation

Genes annotated directly: enables, IEA (19):
- nrp2.L (neuropilin 2 L homeolog)
- plxna2.L (plexin A2 L homeolog)
- plxnb2.L (plexin B2 L homeolog)
- plxnc1.L (plexin C1 L homeolog)
- plxna4.L (plexin A4 L homeolog)
- plxnb3.S (plexin B3 S homeolog)
- plxnb1.S (plexin B1 S homeolog)
- plxna1.S (plexin A1 S homeolog)
- nrp1.L (neuropilin 1 L homeolog)
- plxna1.L (plexin A1 L homeolog)
- nrp2.S (neuropilin 2 S homeolog)
- plxnd1.S (plexin D1 S homeolog)
- plxnd1.L (plexin D1 L homeolog)
- met.L (MET proto-oncogene, receptor tyrosine kinase L homeolog)
- plxna4.S (plexin A4 S homeolog)
- plxna3.L (plexin A3 L homeolog)
- plxna2.S (plexin A2 S homeolog)
- plxnb2.S (plexin B2 S homeolog)
- plxnb1.L (plexin B1 L homeolog)
